Organism: Homo sapiens
Source: GenCC gene-disease validity submissions

Genes (1):
- ACTA1 (actin alpha 1, skeletal muscle): definitive (semidominant, Ambry Genetics); strong (autosomal recessive, Labcorp Genetics (formerly Invitae)) PMID:19562689; strong (autosomal dominant, Labcorp Genetics (formerly Invitae)) PMID:11333380 PMID:11558787; strong (autosomal recessive, G2P) PMID:10508519; 1 more

Disease: congenital myopathy 2a, typical, autosomal dominant
Identifier: MONDO:0008070
